PMC4891818-srep27114-s5.xls-NEK8-symbol NEK8
Homo sapiens, Enrichr library Rummagene kinases

Study: PMC4891818
Set type: gene sets mined from supplementary tables of open-access papers
Resource: https://rummagene.com/

Genes (445):
DDX19B, SLC25A1, TUBA1A, POLR2B, PARK7, SDHB, CCT3, BAG2, PDXK, RPL15, KRT7, CPVL, KRT80, P4HA2, MT-CO2, FLOT2, TTN, SKIC3, MAOA, DDB1, HSP90AB1, PDXDC1, SCD, CTPS1, DYNC1LI1,
CCT6A, ARCN1, AIMP2, TIMM21, CCT2, ABCF2-H2BK1, RAB34, HNRNPAB, NME3, RPS10, ZNG1A, PRPS2, PRSS3P2, PSMC5, IARS1, SQOR, DARS1, NEK7, TMEM33, LMNB1, NDUFS2, SSBP1, KRT13, KRT24, NDUFS3,
ACTB, PPP1CC, EPCAM, UBXN8, ATP2A1, NCSTN, ITGB4, PRSS3, SEC16A, PRKDC, DSG3, PPP2R1A, PSMD2, DYNC1H1, RPL19, SFXN1, TMED10, SCO2, HADHA, LBR, FAT2, KRT1, CYC1, DSG2, ATP5F1C,
MAP2K3, VDAC2, PFKM, TGM1, COPB1, COPB2, TFG, NPEPPS, YWHAH, PPP6C, NUCLEOLIN, KRT10, HSPA4L, ATP5MK, HSPA9, SLC20A1, ANKS6, SLC25A12, POLDIP2, CAPN2, KRT8, DNAJB11, PLOD2, NUP93, GANAB,
CAVIN1, PRDX4, ATP1A1, SERPINH1, ABCB10, PLEC, ANKS3, ATP5MG, CALU, PSMD5, G6PD, DGKA, TMED2, COPA, KPNB1, PPP6R3, SMC4, RPL24, AP3S1, HSPA4, ACTBL2, ZNG1F, RUVBL2, MYO1A, DNAJC13,
PDXDC2P, PPP2CA, HSPB1, TOMM22, LMNA, PUF60, KRT2, MICOS13, ACAT1, LRRC7, RPL38, IMMT, EEF1E1, GCN1, LAMTOR1, NCLN, ZNG1C, FKBP8, FUS, TUBA1C, EPRS1, HNRNPH1, SKIC8, RPL23A, HM13,
NDUFS7, FAT1, LGMN, NDUFA5, COX7A2P2, FKBP5, ASPH, RPS3A, ARL1, GAPDH, ATP5MF, CACYBP, KRT6C, TIMM50, DLAT, PYGB, TXN, KRT6B, RPLP0P6, EMD, PSMD1, STT3A, HSP90AB3P, DSP, KRT78,
ACP1, MSH6, USP19, ATP5ME, RPS27, RPN2, ZNG1B, ACADM, HNRNPK, ARF4, AHNAK, ESYT2, HSPH1, PC, KIAA1217, NDUFS8, TMCO1, NUDCD2, PFDN2, EGFR, RBM39, WDR19, MVP, RRBP1, NEK8,
PTPN12, SDHA, HSP90B2P, RPN1, CDC37, TUBA4A, PGRMC2, PRSS2, DHRS7B, GSTP1, RPL31, RIC8A, ETFA, SLC16A1, OPA1, DNAJA1, YWHAE, PGRMC1, BAG5, TRIP13, SKP1, HK1, ACLY, SCRIB, TMEM165,
SLC25A5, ATP4A, SLC25A4, PKM, CDH1, RPS15A, KRT18, PPP2R2A, DDX3X, PYCR3, COX7A2, EEF1A1P5, EEF1B2, PABPC1, HSP90B1, GSDMA, KARS1, CCT7, PABPC3, PSMC2, RPL9, DNAJC10, CORO1B, FKBP4, RPS2,
ATP2C1, AIFM1, KRT76, LDHB, CNNM4, NDUFA11, IGF2R, DNAJA3, PLOD1, SUGT1, XPOT, ACSL5, ABCF2, ALB, EEF1D, COPG1, ATP5F1B, FLNB, YWHAQ, ATP5MGL, STOM, MCM7, COQ8A, DDOST, HNRNPUL1,
NDUFS1, DDX5, HSP90AA4P, HNRNPA2B1, NPM1, PRSS1, DSG1, PSMB5, KRT9, RPS14, ATP5PO, FLNA, HSP90AA1, MTHFD1, RPL22, YWHAZ, GART, P4HB, PSMC6, SNRPB, SLC16A3, SDF2L1, EEF1A2, TMX3, CTNNB1,
FAR1, MT-ND6, ANXA2, CDSN, DSC3, SSR1, BAG3, ERLIN2, PRPF8, FARSA, NTPCR, PRDX1, CTNNA1, DDX1, SRPRB, STUB1, ANXA2P2, KRT14, ALDH3A2, TUBB4B, FBXO3, PSMB7, RBFOX2, RPS3, PSMC4,
HSPD1, SLC25A11, YWHAG, HNRNPF, TUBAL3, AFG3L2, YIPF5, PCNA, TUFM, TUBB3, TMED5, TCP1, BSG, MSH2, CANX, PSMA7, FASN, DCP1A, DDX39A, TGM3, DLD, ATP5F1A, PFKP, ACSL4, STK40,
SLC9A1, RPS16, LRPPRC, ACSL1, KRT5, RPL23, CAND1, RAB32, KRT16, PLCG2, SLC25A3, SLC1A5, UQCRQ, HSPA8, UGGT1, RPLP0, HSPA5, RPL13, RCN2, SDF2, JUP, SSR4, C1QBP, ATP1A2, UNC45A,
TAF9, EEF1A1, PSMA2, RPS8, HSPA1L, SLC25A22, PLOD3, TUBB6, SUCLG2, PDHB, GFPT1, TOMM40, YBX3, TUBB1, PSMC1, RNH1, IRAK1, SLC25A10, TUBB, ATP2A2, PSMA6, RPL7A, KRT86, DENND5A, SNRPD3,
SLC27A3, PFKL, PRPS1L1, ACTA2, SPTLC1, LGALS3BP, DNAJA2, SLC25A13, TUBB2A, TNS4, ERBIN, COL3A1, UQCRC2, ZNG1E, CDH3, PON2, MGST3, WRNIP1, G3BP1, P4HA1, DNAJB6, CCT5, HNRNPH3, ERLIN1, QDPR,
KRT75, ATP5PF, RPLP1, PPP6R2, RUVBL1, TAF15, FLG2, ATXN10, ACSL3, EHD4, YME1L1, SYNCRIP, AGPAT5, CCT8, CAD, SCAMP3, KRT6A, KRT71, SLC7A5, RPLP2
